GO term: response to follicle-stimulating hormone
Species: Mus musculus
Database: Gene Ontology annotations
Description: Any process that results in a change in state or activity of a cell or an organism (in terms of movement, secretion, enzyme production, gene expression, etc.) as a result of a follicle-stimulating hormone stimulus.
Identifier: GO:0032354
Synonyms: response to follicle stimulating hormone stimulus; response to follicle-stimulating hormone stimulus; response to FSH stimulus
Parent terms: is a response to gonadotropin
Child terms with annotated genes: cellular response to follicle-stimulating hormone stimulus (18)
Aspect: biological process
Evidence codes: IEA electronic annotation; ISO sequence orthology

Genes annotated directly (4):
- Ghsr (growth hormone secretagogue receptor): involved in, IEA
- Hsp90aa1 (heat shock protein 90, alpha (cytosolic), class A member 1): involved in, IEA
- Srd5a2 (steroid 5 alpha-reductase 2): involved in, IEA
- Tgfbr3 (transforming growth factor, beta receptor III): involved in, ISO

Further genes annotated to more specific terms (18):
- Gclc (glutamate-cysteine ligase, catalytic subunit)
- Ppargc1a (peroxisome proliferative activated receptor, gamma, coactivator 1 alpha)
- Inhba (inhibin beta-A)
- Epha3 (Eph receptor A3)
- Ednra (endothelin receptor type A)
- Gata1 (GATA binding protein 1)
- Gata4 (GATA binding protein 4)
- Efna5 (ephrin A5)
- Pde4d (phosphodiesterase 4D, cAMP specific)
- Epha5 (Eph receptor A5)
- Star (steroidogenic acute regulatory protein)
- Notch1 (notch 1)
- Fshr (follicle stimulating hormone receptor)
- Epha8 (Eph receptor A8)
- Gclm (glutamate-cysteine ligase, modifier subunit)
- Akr1c18 (aldo-keto reductase family 1, member C18)
- Por (cytochrome p450 oxidoreductase)
- Edn1 (endothelin 1)
